Organism: Homo sapiens
Source: miEAA, GO Annotations indirect mature

microRNAs (29):
- hsa-miR-6794-3p
- hsa-miR-5698
- hsa-miR-1304-3p
- hsa-miR-4701-5p
- hsa-miR-4755-5p
- hsa-miR-5006-3p
- hsa-miR-4639-3p
- hsa-miR-642a-5p
- hsa-miR-6499-3p
- hsa-miR-744-3p
- hsa-miR-6823-5p
- hsa-miR-3652
- hsa-miR-1248
- hsa-miR-4430
- hsa-miR-204-5p
- hsa-miR-3664-5p
- hsa-miR-1470
- hsa-miR-122-5p
- hsa-miR-4423-5p
- hsa-miR-4446-5p
- hsa-miR-4667-3p
- hsa-miR-3135b
- hsa-miR-143-5p
- hsa-miR-1267
- hsa-miR-367-5p
- hsa-miR-504-3p
- hsa-miR-6501-5p
- hsa-miR-451b
- hsa-miR-3650

microRNA set: Golgi trans cisterna membrane (GO:1990676)
